Disease: Abnormality of pelvic girdle bone morphology
Species: Homo sapiens
Database: DisGeNET, all sources
UMLS: C4020847
Class: Anatomical Abnormality

Score 0.1 to 0.3 (55):
ADA, CLCN7, COL1A1, COL1A2, COL2A1, CTSK, ELN, EVC, FGFR3, FGFR2, FLNB, FRZB, GLI1, GTF2I, HSPG2, LIMK1, LRP5, MUSK, ORC1, PHEX, ALDH18A1, RFC2, RMRP, TBXAS1, TGFB1,
TWIST1, VCP, CLIP2, LZTR1, GNPAT, TNFRSF11A, BAZ1B, TRIP11, GTF2IRD1, IFT140, SF3B4, EBP, IFT172, TBL2, SOST, DYNC2LI1, DYNC2I1, HHAT, ANKH, IFT80, WDR19, ROGDI, DYNC2H1, TTC21B, ANTXR1,
DYNC2I2, EVC2, B3GLCT, CEP120, IFITM5
